# GOBP_NEGATIVE_REGULATION_OF_DNA_BINDING

Organism: Mus musculus
Source: MSigDB 2026.2.Mm, GO biological process

negative regulation of DNA binding

Members (6):
- Hmga2 (high mobility group AT-hook 2)
- Id2 (inhibitor of DNA binding 2)
- Ilrun (inflammation and lipid regulator with UBA-like and NBR1-like domains)
- Smo (smoothened, frizzled class receptor)
- Sox11 (SRY (sex determining region Y)-box 11)
- Zfp90 (zinc finger protein 90)

Exact source: GO:0043392
